Organism: Sus scrofa
Source: Gene Ontology annotations
Aspect: biological process
Evidence codes: IBA biological aspect of ancestor; IEA electronic annotation

Genes annotated directly (3):
- RTEL1 (regulator of telomere elongation helicase 1): involved in, IBA; IEA
- SHLD2 (shieldin complex subunit 2): involved in, IBA
- ZNF365 (zinc finger protein 365): involved in, IBA; IEA

Genes annotated directly: involved in, IEA (10):
TERF2IP SIRT6 SHLD3 USP51 SPIDR CHEK1 RAD51AP1 PPP4R2 F1RX69 SETD2

Further genes annotated to more specific terms (51):
PARP1, FANCB, PMCH, YEATS4, SENP3, HELQ, PELI1, TIMELESS, FIRRM, EPC2, MRGBP, FIGNL1, CREBBP, SMCHD1, ACTB, ABL1, SHLD1, WAS, UCHL3, PLK1, FUS, ING3, ACTL6A, MAD2L2, HDGFL2,
RIF1, ARID2, RADX, MORF4L2, SKP2, UBQLN4, MEAF6, BRD8, MAGEF1, CGAS, DMAP1, VPS72, KLHL15, TP53BP1, MBTD1, HELB, KMT5A, KAT5, EP400, PIAS4, WDR48, WRAP53, RNF8, FBH1, POLQ,
ATM

GO term: regulation of double-strand break repair via homologous recombination
Any process that modulates the frequency, rate or extent of the error-free repair of a double-strand break in DNA in which the broken DNA molecule is repaired using homologous sequences.
Identifier: GO:0010569
Parent terms: is a regulation of DNA recombination; is a regulation of double-strand break repair
Regulates: regulates double-strand break repair via homologous recombination
Child terms with annotated genes: positive regulation of double-strand break repair via homologous recombination (32); negative regulation of double-strand break repair via homologous recombination (24)
